GO term: D-alanine transmembrane transport
Species: Homo sapiens
Database: Gene Ontology annotations
Description: The process in which D-alanine, the D-enantiomer of 2-aminopropanoic acid,  is transported across a lipid bilayer, from one side of a membrane to the other by means of some agent such as a transporter or pore.
Identifier: GO:0042941
Parent terms: is a amino acid transmembrane transport; is a alanine transport; is a D-amino acid transport; is a carboxylic acid transmembrane transport
Aspect: biological process
Evidence codes: IBA biological aspect of ancestor

Genes annotated directly (1):
- SLC7A10 (solute carrier family 7 member 10): involved in, IBA
